Organism: Pseudomonas aeruginosa PAO1
Source: Gene Ontology annotations
Aspect: molecular function
Evidence codes: IEA electronic annotation

Genes annotated directly (1):
- gpsA: enables, IEA

GO term: glycerol-3-phosphate dehydrogenase (NAD+) activity
Catalysis of the reaction: NAD+ + sn-glycerol 3-phosphate = dihydroxyacetone phosphate + H+ + NADH.
Identifier: GO:0141152
Synonyms: alpha-glycerol phosphate dehydrogenase (NAD) activity; alpha-glycerophosphate dehydrogenase (NAD) activity; glycerol phosphate dehydrogenase (NAD) activity; glycerol-3-phosphate dehydrogenase (NAD) activity; glycerol-3-phosphate dehydrogenase [NAD+] activity; glycerophosphate dehydrogenase (NAD) activity
Parent terms: is a glycerol-3-phosphate dehydrogenase [NAD(P)+] activity
